Organism: Caenorhabditis elegans
Source: Alliance of Genome Resources disease annotations
Evidence codes: IEA electronic annotation

Associated genes (1):
- sta-1 (Signal transducer and activator of transcription 1): implicated via orthology, IEA based on STAT1 (Hsa)

Disease: immunodeficiency 31C
A primary immunodeficiency disease characterized by onset in infancy or childhood of chronic mucocutaneous candidiasis and increased IFNG activation that has material basis in heterozygous gain of function mutation in the STAT1 gene on chromosome 2q32.2.
Identifier: DOID:0111946
Synonyms: autoimmune enteropathy and endocrinopathy-susceptibility to chronic infections syndrome; autosomal dominant immunodeficiency 31C; CANDF7; familial candidiasis 7; IMD31C
Parent terms: is a autosomal dominant disease; is a chronic mucocutaneous candidiasis; is a primary immunodeficiency disease
